Organism: Homo sapiens
Source: CellMarker 2.0
Tissue: Airway
Condition: normal

Marker genes (4):
- CD28 (CD28 molecule): experiment (PMID 33765436)
- CD4 (CD4 molecule): experiment (PMID 33765436)
- FAS (Fas cell surface death receptor): reported as CD95; experiment (PMID 33765436)
- PDCD1 (programmed cell death 1): reported as PD-1; experiment (PMID 33765436)

Cell type: Activated effector memory CD4+ T cell, Airway
Papers: Longitudinal profiling of respiratory and systemic immune responses reveals myeloid cell-driven lung inflammation in severe COVID-19. Immunity 2021 (PMID 33765436)
